GO term: regulation of proteasome assembly
Species: Saccharomyces cerevisiae S288C
Database: Gene Ontology annotations
Description: Any process that modulates the rate, frequency, or extent of the aggregation, arrangement and bonding together of a mature, active proteasome complex.
Identifier: GO:0090364
Parent terms: is a regulation of protein-containing complex assembly
Regulates: regulates proteasome assembly
Aspect: biological process
Evidence codes: IMP mutant phenotype

Genes annotated directly (1):
- SLT2 (mitogen-activated serine/threonine-protein kinase SLT2): involved in, IMP PMID:27462806
